Organism: Canis lupus familiaris
Source: Gene Ontology annotations
Aspect: biological process
Evidence codes: IEA electronic annotation

Genes annotated directly: involved in, IEA (5):
- A0A8I3MHY8
- BLOC1S2 (biogenesis of lysosomal organelles complex 1 subunit 2)
- BNIP3L (BCL2 interacting protein 3 like)
- A0A8I3PVH6
- BNIP3 (BCL2 interacting protein 3)

GO term: mitochondrial outer membrane permeabilization
The process by which the mitochondrial outer membrane becomes permeable to the passing of proteins and other molecules from the intermembrane space to the cytosol as part of the apoptotic signaling pathway.
Identifier: GO:0097345
Synonyms: mitochondrion outer membrane permeabilization; MOMP
Parent terms: is a positive regulation of mitochondrial membrane permeability involved in apoptotic process; part of apoptotic signaling pathway
